# abnormality of the pleura

Organism: Homo sapiens
Source: Harmonizome dataset HPO Gene-Disease Associations
Set type: phenotype
Association: gene-phenotype associations by mapping disease genes to disease phenotypes
Measurement: association by data aggregation

An abnormality of the pulmonary pleura, the thin, transparent membrane which covers the lungs and lines the inside of the chest walls. (Human Phenotype Ontology, HP_0002103)

Genes (39):
TREX1, C4A, TNFRSF1A, TLR4, STAT4, SOX18, IL6, DNASE1L3, CTLA4, GUSB, HLA-DRB1, IL10, MEFV, PTPN22, TSC2, PRSS1, ELP1, FAT4, TSC1, SERPINF2, MIF, HLA-B, LBR, PTCH1, CCBE1,
PRTN3, BCL6, KIF11, IL12RB2, HLA-DPB1, MYD88, DICER1, FLCN, SPINK1, IL23R, BCL2, NOD2, HFE, COL3A1

Link: http://compbio.charite.de/hpoweb/showterm?id=HP:0002103
